Organism: Mus musculus
Source: miEAA, GO Annotations indirect mature

microRNAs (29):
- mmu-miR-669m-3p
- mmu-miR-9-5p
- mmu-miR-23a-3p
- mmu-miR-466e-3p
- mmu-miR-344e-3p
- mmu-miR-466a-3p
- mmu-miR-758-3p
- mmu-miR-467a-5p
- mmu-miR-24-3p
- mmu-miR-541-5p
- mmu-miR-466d-3p
- mmu-miR-466i-3p
- mmu-miR-5098
- mmu-miR-27a-3p
- mmu-miR-329-3p
- mmu-miR-344d-3p
- mmu-miR-375-3p
- mmu-miR-467g
- mmu-miR-369-3p
- mmu-miR-340-5p
- mmu-miR-362-3p
- mmu-miR-140-5p
- mmu-miR-374b-5p
- mmu-miR-362-5p
- mmu-miR-142a-5p
- mmu-miR-297b-3p
- mmu-miR-466n-3p
- mmu-miR-410-3p
- mmu-miR-154-5p

microRNA set: positive regulation of epithelial cell apoptotic process (GO:1904037)
